hydrogen-exporting ATPase activity (GO:0036442)
Saccharomyces cerevisiae, YeastEnrichr library GO Molecular Function 2018

Set type: genes annotated to a Gene Ontology molecular function

Genes (23):
ATP2 ATP3 ATP4 ENA1 ENA2 ENA5 PMA1 PMA2 PMR1 STV1 VMA1 VMA10 VMA11 VMA13 VMA16 VMA2 VMA3 VMA4 VMA5 VMA6 VMA7 VMA8 VPH1
